Organism: Homo sapiens
Source: DisGeNET, all sources
Class: Disease or Syndrome

Score below 0.1, mostly text-mined (11):
RYR1 PREPL CLCN4 HSD17B4 LAMA2 MECP2 MTM1 SLC3A1 SLC16A2 SCO2 MAGEL2

Disease: Benign congenital hypotonia
UMLS: C0343239
